# dolichol kinase activity

Organism: Canis lupus familiaris
Source: Gene Ontology annotations
Aspect: molecular function
Evidence codes: IBA biological aspect of ancestor; IEA electronic annotation

Catalysis of the reaction: CTP + dolichol = CDP + dolichyl phosphate.

Genes annotated directly (1):
- DOLK (dolichol kinase): enables, IEA; IBA

Identifier: GO:0004168
Parent terms: is a kinase activity; is a phosphotransferase activity, alcohol group as acceptor
